# cortical actin cytoskeleton organization

Organism: Candida parapsilosis CDC317
Source: Gene Ontology annotations
Aspect: biological process
Evidence codes: IEA electronic annotation

A process that is carried out at the cellular level which results in the assembly, arrangement of constituent parts, or disassembly of actin-based cytoskeletal structures in the cell cortex, i.e. just beneath the plasma membrane.

Genes annotated directly (2):
- CBK1 (serine/threonine protein kinase): acts upstream of or within, IEA
- ARC40 (Arc40p): acts upstream of or within, IEA

Further genes annotated to more specific terms (13):
PFY1, CPAR2_803250, CDC14, COF1, CPAR2_400520, RVS161, IQG1, MYO5, WAL1, TPM2, MLC1, SAC6, CPAR2_206890

Identifier: GO:0030866
Synonyms: actin cortex stabilization; cortical actin cytoskeleton organisation; cortical actin cytoskeleton stabilization
Parent terms: is a actin cytoskeleton organization; is a cortical cytoskeleton organization
Child terms with annotated genes: actin cortical patch assembly (2); actin cortical patch organization (7); actomyosin contractile ring organization (11)
